endothelial tube lumen extension (GO:0097498)
Mus musculus, miEAA, GO Annotations indirect mature

microRNAs (8):
- mmu-miR-301b-3p
- mmu-miR-124-3p
- mmu-miR-190a-5p
- mmu-miR-133a-3p
- mmu-miR-155-5p
- mmu-miR-31-5p
- mmu-miR-223-3p
- mmu-miR-19b-3p
